GO term: response to transforming growth factor beta
Species: Bos taurus
Database: Gene Ontology annotations
Description: Any process that results in a change in state or activity of a cell or an organism (in terms of movement, secretion, enzyme production, gene expression, etc.) as a result of a transforming growth factor beta stimulus.
Identifier: GO:0071559
Synonyms: response to TGF-beta stimulus; response to TGFbeta stimulus; response to transforming growth factor beta stimulus
Parent terms: is a response to growth factor
Child terms with annotated genes: cellular response to transforming growth factor beta stimulus (58)
Aspect: biological process
Evidence codes: IBA biological aspect of ancestor; IEA electronic annotation; ISS sequence or structural similarity

Genes annotated directly (5):
- MXRA5 (matrix remodeling associated 5): involved in, IBA
- CITED1 (Cbp/p300 interacting transactivator with Glu/Asp rich carboxy-terminal domain 1): involved in, ISS
- ZFHX3 (zinc finger homeobox 3): involved in, IEA
- FNDC4 (fibronectin type III domain containing 4): involved in, IEA
- ROCK1 (Rho associated coiled-coil containing protein kinase 1): involved in, IEA

Further genes annotated to more specific terms (58):
A0AAF6ZDH4 ACVR1 ACVRL1 ANKRD1 APPL2 ARRB2 CDH5 CDKN2B CITED2 COL4A2 CRKL ENG FOS FOXH1 FSHB GCNT2 GDF11 HPGD HYAL2 ITGB5 JUN LRRC32 LTBP3 MAP3K7 MAPK7
MEF2C MSTN NFKBIZ NLK NR3C1 PDCD5 PDE3A RGCC SIRT1 SMAD1 SMAD2 SMAD3 SMAD4 SMAD5 SMAD7 SMAD9 SOX9 SRC STAT3 TGFB1 TGFB2 TGFBR1 TGFBR2 TGFBR3 WFIKKN2
WNT10A WNT2 WNT4 WNT5A WWOX ZFP36L2 ZFYVE9 ZYX
